# SU-DHL-1

Organism: Homo sapiens
Source: Enrichr library DepMap CRISPR GeneDependency CellLines 2023
Set type: genes whose CRISPR knockout reduces the fitness of a cancer cell line
Resource: https://depmap.org/

Genes (525):
VPS52, LARS2, TXNRD1, SLC25A26, RFK, NDUFA1, RHBDF1, HEMK2, ATP1B3, DPH2, PPIH, NDUFAF7, NDUFAF5, EARS2, CLPB, COX16, HEXIM1, COQ7, SFTA2, ELAVL1, CHTOP, ATIC, IMMT, LSM12, SLC31A1,
MTERF3, MRPL24, ADAT3, UBE2V1, DPH6, NMNAT1, SLC7A5, UBE2Z, PET117, MRPL28, BRIP1, MRPL17, TUBD1, GLRX5, ZFX, PNISR, PPP6C, RNASEH2A, SLC38A2, COIL, SCAF4, CITED4, CSTB, RPIA, STAG1,
PSMF1, GUCA2A, CYC1, HNRNPA1, ENO1, RBM5, ECSIT, MRM2, SLX4, KRTAP5-3, CTC1, TMEM11, TFB1M, UQCRQ, SLC4A7, COA3, VPS45, TGFBRAP1, RAB6A, FAAP24, KRTAP9-8, TPRKB, HARS2, MRPS6, NAA35,
TIMM8A, METTL1, EEFSEC, ADAT2, PTCD1, STX4, DICER1, ELOF1, FUBP1, PDCD6, ASH2L, BAP1, C18ORF21, NDUFB4, ZNF217, YBEY, CCDC51, MTX2, NARS2, ATP5ME, CUL2, NDUFV1, TRMT10C, CBFB, TKT,
RPP25L, SMARCD1, ZNF91, MRPS26, COX6B1, NCDN, YEATS2, VPS4A, MRPL16, AMBRA1, TEDC2, SLC20A1, KRT35, PBX2, GPAT2, TAF11, MMGT1, GATB, CNTNAP1, MRPL12, ROCK2, NDUFS3, H3C11, ZRANB2, TIMM17A,
KCTD5, KRT31, BLTP2, NDUFA9, ARID1A, SEPHS2, ITPK1, CDK6, GART, FANCM, DHX30, RBIS, DNAJC7, SNRPA, COX5B, IMPDH2, XRCC2, HMGN1, CLEC18B, HNRNPA2B1, GCLC, PRAMEF20, ZFAND5, UMPS, SAP130,
ASPM, UBE2S, PDSS1, ZWILCH, PDCD5, DPY30, SREK1, DNAJC19, RTN4IP1, NPEPPS, PRAMEF18, ATP5MG, G6PD, DLST, THOC6, SPATA31A7, EHMT2, CTDNEP1, LCMT1, VTI1B, KRTAP4-3, TEDC1, MRE11, RNASEH2C, UQCR10,
EMC6, STAT3, RTTN, TUBE1, NDUFC1, WDR73, TMSB10, HEATR3, PPP2R2A, MRPS28, FBXO42, MRPL54, PFKFB3, INTS14, DROSHA, TRUB2, YME1L1, LIAS, RASA2, RHOA, STARD7, SDHA, FPGS, GPI, CDK10,
NFE2L3, SIGLEC11, SLC25A5, OR10A4, MRPS35, IBA57, NDUFB5, PTPN2, TUBG2, C19orf25, PFAS, MRPL40, NDUFB8, COX11, COQ2, ATP5PF, KRAS, GET4, TACC3, MRPL18, MRPL13, FARS2, GTF3C6, CMC1, MRPS33,
PRPF39, FRG2C, SUZ12, TSC22D2, COQ3, AARS2, ERCC4, BRAT1, FAM171A2, PDCL3, INTS13, COX6C, NDUFA13, RIF1, SRI, SSBP1, WDR4, LRRC37A2, TEFM, TAF13, VPS54, CPOX, IDH3A, RBSN, AQP12B,
NDUFS1, CHD1, METTL17, SUPT20H, MRPS17, PYURF, MIX23, PPP6R3, DSCC1, VPS29, GTPBP8, NDUFS7, UQCRB, FAM25A, PPOX, CNN2, SLC25A19, TOMM70, TRIT1, PPA2, MRPS2, ISCA1, MTHFD1, C9orf78, PITRM1,
GFM1, CD2BP2, KNTC1, FASTKD5, CYB5B, UBA6, GTSE1, SEPSECS, MRPS27, NDUFA8, SMS, NSMCE2, LCE1B, NDUFA2, SLC3A2, DRAP1, LRRC37A3, KIF2C, GATC, CCND3, POLR1G, COA6, FOXRED1, GFM2, DARS2,
VEZT, MTCH2, TSC2, H4C9, LIPT2, TEN1, PGM3, HUS1, MRPL48, NME6, RARS2, MRPL50, EIF5AL1, MYBL2, SH3GL1, NDUFB6, PTDSS1, C1D, NAMPT, PRKRIP1, DHX35, MECR, ZNF479, ZNHIT1, BCS1L,
MRPL52, MRPL15, CYP2A13, PRUNE1, NDUFAF3, TMX2, MRPL3, DPH1, POLE4, PPCS, KIF14, NSUN4, MRPL14, COXFA4, CADM4, HSPA14, RCC1L, TAFAZZIN, PSMG1, UGP2, KDM8, H3-4, TSFM, TRIR, WARS2,
POTEF, CAD, NUP188, SLC25A38, ZNF273, H2AC8, SLC5A3, NUBPL, MRPS9, PYM1, NDUFAF6, CAND1, DHODH, ORC3, TAF5L, CDIN1, COA5, MRPL19, RAB7A, YTHDF2, PTP4A2, ABHD17A, OXSM, JUNB, IKZF1,
DMAC1, SDHB, TSEN34, GPSM3, IFITM2, MT2A, NDUFAF4, TRNAU1AP, TAF6L, HTT, TFAP4, PARS2, SCO2, PTPN1, TSPYL5, NDE1, FH, TTC14, RAD51B, AGAP9, PTAR1, KDSR, RFWD3, ACAD9, CIT,
RABIF, KIF18B, ANKRD49, MTG1, CCDC6, FMNL1, NGRN, INTS15, FOSL2, ZFC3H1, ADAM11, BTAF1, SDHAF2, WASHC3, STXBP3, UBIAD1, NDUFS2, SLX9, GRSF1, TADA1, ARMC5, TAF4, RANBP1, PTBP1, PAK2,
CARS2, MRPL23, NFU1, RBBP7, TNPO1, AASDHPPT, MICOS10, MTRF1L, NDUFA10, PRORP, AURKAIP1, ZNF468, UAP1, MRPL20, KRTAP4-8, AK2, EIF4H, PSTK, EMC2, GADD45GIP1, LIPT1, H2BC3, ZEB2, H2AC7, DLD,
ARF6, ADSS2, NDUFV2, TAF1D, PNKP, VPS16, ARF1, HLA-C, MRPS25, BRD2, MAF1, LCE3D, SBNO2, COX4I1, POM121, SKIC2, FBLIM1, RPUSD4, CWF19L1, POLG, COA7, MRPS15, WDR48, DNLZ, IPPK,
QRSL1, NDUFA3, ATXN7L3, ZC3H3, GCSH, DOLPP1, PDZK1, NDUFA6, HSD17B10, RMI2, TRMT61A, RND1, ANKRD52, MDM2, MRPL46, MCMBP, TWNK, AIFM1, KRT33A, DCPS, RTRAF, CHTF8, TRMT6, AQP7, NR2C2AP,
DDX31, NDUFB2, CDS2, SCG5, PDSS2, ITSN2, POLE3, GPATCH1, CNOT11, FBXO11, MRPL58, NSMCE1, STH, RAB10, MRPL47, MRPL11, C1QBP, IGLON5, UROS, KRTAP5-1, OR1E2, PPCDC, C17orf58, COQ5, LGALS9
